microRNA set: DDX5
Species: Homo sapiens
Database: miEAA, miRTarBase mature

microRNAs (22):
- hsa-miR-1-3p
- hsa-miR-106b-5p
- hsa-miR-1276
- hsa-miR-130b-3p
- hsa-miR-142-5p
- hsa-miR-15b-5p
- hsa-miR-17-5p
- hsa-miR-18a-5p
- hsa-miR-205-5p
- hsa-miR-20a-5p
- hsa-miR-20b-5p
- hsa-miR-23a-3p
- hsa-miR-24-3p
- hsa-miR-338-5p
- hsa-miR-340-5p
- hsa-miR-4311
- hsa-miR-519d-3p
- hsa-miR-5590-3p
- hsa-miR-583
- hsa-miR-8485
- hsa-miR-92a-3p
- hsa-miR-93-5p
